MP:0003809 abnormal hair shaft morphology
Mus musculus, Enrichr library MGI Mammalian Phenotype 2017

Set type: genes associated with a phenotype

Genes (43):
- Sp6 (trans-acting transcription factor 6)
- Krt75 (keratin 75)
- Padi3 (peptidyl arginine deiminase, type III)
- CTSV
- Dsg3 (desmoglein 3)
- St14 (suppression of tumorigenicity 14 (colon carcinoma))
- C8ORF44-SGK3
- Dsg4 (desmoglein 4)
- Rhbdf2 (rhomboid 5 homolog 2)
- Krt25 (keratin 25)
- Ksr1 (kinase suppressor of ras 1)
- Shh (sonic hedgehog signaling molecule)
- Krt71 (keratin 71)
- Scd1 (stearoyl-Coenzyme A desaturase 1)
- Gata3 (GATA binding protein 3)
- Prss8 (serine protease 8 (prostasin))
- Cux1 (cut-like homeobox 1)
- Sox21 (SRY (sex determining region Y)-box 21)
- Slc30a4 (solute carrier family 30 (zinc transporter), member 4)
- Dsp (desmoplakin)
- TP63
- Soat1 (sterol O-acyltransferase 1)
- Cdsn (corneodesmosin)
- Tmem79 (transmembrane protein 79)
- Zdhhc13 (zinc finger, DHHC domain containing 13)
- Aars1 (alanyl-tRNA synthetase 1)
- Fgf10 (fibroblast growth factor 10)
- Foxn1 (forkhead box N1)
- Tgm3 (transglutaminase 3, E polypeptide)
- Rassf9 (Ras association (RalGDS/AF-6) domain family (N-terminal) member 9)
- Acer1 (alkaline ceramidase 1)
- Dnase1l2 (deoxyribonuclease 1-like 2)
- Ovol1 (ovo like zinc finger 1)
- Ahr (aryl-hydrocarbon receptor)
- Krt17 (keratin 17)
- Nsdhl (NAD(P) dependent steroid dehydrogenase-like)
- Spink5 (serine peptidase inhibitor, Kazal type 5)
- Egfr (epidermal growth factor receptor)
- Hr (Hr, lysine demethylase and nuclear receptor corepressor)
- Foxq1 (forkhead box Q1)
- Krt27 (keratin 27)
- Foxe1 (forkhead box E1)
- Sharpin (SHANK-associated RH domain interacting protein)
